Organism: Arabidopsis thaliana
Source: Gene Ontology annotations
Aspect: molecular function
Evidence codes: IDA direct assay; IEA electronic annotation; IMP mutant phenotype; TAS traceable author statement

Genes annotated directly (5):
- AT1G08910 (zinc ion binding protein): enables, TAS PMID:25415977; IEA
- AT5G41580 (RING/U-box superfamily protein): enables, TAS PMID:25415977; IEA
- HPY2 (RING/U-box superfamily protein): enables, IDA PMID:19666737; IDA PMID:19682286; IEA
- SCE1: enables, IDA PMID:12782728; IDA PMID:23482370
- SIZ1 (DNA-binding protein with MIZ/SP-RING zinc finger, PHD-finger and SAP domain-containing protein): enables, IDA PMID:15894620; IMP PMID:17905899; IDA PMID:18069938; IDA PMID:18502747; 2 more

GO term: SUMO transferase activity
Catalysis of the transfer of SUMO from one protein to another via the reaction X-SUMO + Y = Y-SUMO + X, where both X-SUMO and Y-SUMO are covalent linkages.
Identifier: GO:0019789
Parent terms: is a ubiquitin-like protein transferase activity
Child terms with annotated genes: SUMO conjugating enzyme activity (1); SUMO ligase activity (4)
